Transcription factor: SP2 (Sp2 transcription factor) (part 5 of 7)
Species: Homo sapiens
Database: UniBind robust binding sites
Method: ChIP-seq peaks with a well-placed motif match, within 1000 bases of a transcription start site; from most of the collection's experiments

Genes with a site, most supported first, continued:
CPEB1-AS1, AP3B2, WHAMM, BTBD1, MIR4515, HDGFL3, ENSG00000259404, ENSG00000259609, ENSG00000291062, NMB, PDE8A, AKAP13, MIR7706, ISG20, HAPLN3, MIR9-3HG, AC133637.2, LOC105371031, ARPIN, ARPIN-AP3S2, ENSG00000214433, FURIN, MAN2A2, FAM174B, AC106028.4,
MCTP2, ARRDC4, IGF1R, ENSG00000259341, MEF2A, ALDH1A3, SNRPA1, SNRPA1-DT, PCSK6, RHBDF1, HBA1, ENSG00000290010, HBQ1, NME4, RAB11FIP3, CAPN15, ENSG00000277142, ENSG00000261691, PRR35, PIGQ, ENSG00000282907, METTL26, WDR90, ENSG00000228201, RHBDL1,
STUB1, STUB1-DT, WDR24, Z92544.2, FBXL16, HAGHL, SOX8, CEROX1, ENSG00000259910, TPSP2, NME3, NUBP2, SPSB3, HAGH, FAHD1, GFER, SYNGR3, AC005606.2, PKD1, MIR3180-5, CASKIN1, DNASE1L2, AC009065.1, TEDC2-AS1, TBC1D24,
PRSS27, GREP1, MMP25, IL32, AC108134.3, ZNF205, OR1F1, CREBBP, TRIDDENT, ENSG00000288935, GLIS2, PAM16, VASN, CORO7-PAM16, CORO7, DNAJA3, MGRN1, PPL, USP7, EMP2, LITAF, SNN, ENSG00000260488, MIR193B, PARN,
NOMO1, PKD1P3, AC138932.2, MIR3180-1, PDXDC1, NTAN1, PKD1P6, AC126763.1, MIR3180-4, BMERB1, NDE1, MARF1, MIR484, SMG1, ENSG00000260352, ITPRIPL2, ENSG00000261427, SYT17, VPS35L, ACSM3, LDAF1, DNAH3, CRYM, ABCA15P, SMG1P3,
ENSG00000291073, AC005632.6, ENSG00000258186, UQCRC2, AC092119.2, SDR42E2, SMG1P1, RRN3P3, ENSG00000291060, NDUFAB1, CHP2, PRKCB, TNRC6A, KDM8, IL4R, AC106739.1, SULT1A1, ENSG00000198106, ENSG00000289029, ENSG00000205534, ENSG00000279583, QPRT, MAZ, AC009133.4, PRRT2,
ENSG00000238045, ENSG00000280893, PAGR1, PPP4C, YPEL3, YPEL3-DT, ENSG00000261416, SMG1P5, SEPHS2, ZNF764, ZNF629, MIR762HG, MIR4519, BCKDK, PRSS8, PRSS36, ENSG00000260782, SIAH1, N4BP1, ENSG00000289119, ZNF423, HEATR3, ENSG00000259843, BRD7, AC007493.2,
NKD1, SALL1, LOC105371256, CHD9NB, RPGRIP1L, FTO, AC018553.2, ENSG00000245694, IRX5, ENSG00000289307, IRX6, LPCAT2, GNAO1, GNAO1-DT, AMFR, MT2A, MT1F, MT1X, ENSG00000259827, DOK4, KIFC3, LOC388282, MMP15, CSNK2A2, NDRG4,
ENSG00000260851, CKLF, CKLF-CMTM1, CMTM4, DYNC1LI2, DYNC1LI2-DT, PHAF1, B3GNT9, PLEKHG4, TPPP3, RIPOR1, AC027682.6, AC027682.2, AC027682.3, AC027682.4, ENKD1, C16orf86, CENPT, THAP11, NUTF2, ZFP90, CDH1, TANGO6, SNTB2, TERF2,
WWP2, PDXDC2P-NPIPB14P, PDXDC2P, ENSG00000290709, PDPR, COG4, SF3B3, MTSS2, CMTR2, LOC102723786, PHLPP2, AC009097.4, AP1G1, ZNF821, AC009053.2, PDPR2P, ZFP1, NUDT7, MAF, MLYCD, OSGIN1, HSDL1, DNAAF1, AC092275.1, GSE1,
CLMB, COX4I1, EMC8, FOXF1, FENDRR, FBXO31, ENSG00000260443, RNF166, CTU2, PIEZO1, CDT1, LOC101927793, ZNF778, ZNF778-DT, RPL13, ENSG00000200084, VPS9D1, SPIRE2, MC1R, CENPBD1P, AFG3L1P, DBNDD1, LIAT1, LOC105371430, TLCD3A,
GEMIN4, DBIL5P, GLOD4, MRM3, NXN, ENSG00000235361, YWHAE, MYO1C, PITPNA, SLC43A2, RILP, RTN4RL1, TSR1, ENSG00000289388, MNT, METTL16, PAFAH1B1, CCDC92B, RAP1GAP2, ATP2A3, ZZEF1, CYB5D2, SMTNL2, PELP1, PELP1-DT,
ZMYND15, CXCL16, PSMB6, PFN1, DHX33, ENSG00000262099, PITPNM3, AC004706.1, MIR4520-1, MIR4520-2, BCL6B, SLC16A11, ASGR1, ACADVL, PHF23, ELP5, CTDNEP1, CLDN7, YBX2, TNK1, FGF11, CHRNB1, TNFSF13, AC016876.3, SENP3,
ENSG00000279174, HES7, ENSG00000271002, SLC25A35, PIK3R5, PIK3R5-DT, NTN1, GAS7, TMEM220, TMEM220-AS1, ENSG00000285220, AC005224.1, PMP22, LOC124903931, ENSG00000279660, ZNF286A, ENSG00000255104, TTC19, ZSWIM7, NCOR1, UBB, LRRC75A, LINC02090, FLCN, ENSG00000264187,
RASD1, AC020558.1, MYO15A, LINC02076, FOXO3B, ZNF286B, TVP23B, SACK1G, ENSG00000265185, ENSG00000262074, EPN2, ENSG00000265916, LINC02693, WSB1, MIR4522, LINC03146, KSR1, PYY2, TNFAIP1, SLC46A1, AC015917.2, RAB34, NEK8, PIPOX, ENSG00000263709,
MYO18A, ABHD15, AC104564.4, SSH2, AC023389.1, EFCAB5, AC005562.1, ENSG00000248121, ENSG00000290395, ENSG00000290928, ENSG00000264538, ADAP2, RNF135, AC138207.4, ENSG00000264148, ENSG00000266865, LOC107984974, NF1, MIR4733HG, MIR193A, AC003101.2, LRRC37B, ENSG00000277511, RHOT1, LNCMB1,
AC079336.1, AC079336.4, ENSG00000279781, MYO1D, MYO1D-DT, CCL2, CCT6B, ZNF830, LIG3, RFFL, RASL10B, MMP28, TAF15, AC015849.2, RDM1, ZNHIT3, PIGW, MYO19, GGNBP2, DHRS11, MRM1, ENSG00000275613, AATF, ACACA, TADA2A,
DUSP14, SYNRG, AC243585.2, AC243571.2, DDX52, NPEPPSP1, SOCS7, AC006449.1, EPOP, MIR4726, PSMB3, PIP4K2B, LASP1, LRRC37A11P, ENSG00000266013, RDM1P5, ENSG00000280177, NEUROD2, GRB7, THRA, MSL1, SMARCE1, AC073508.3, KRT17, FKBP10,
C17orf113, DHX58, GHDC, TUBG2, VPS25, WNK4, PSME3, PTGES3L-AARSD1, RUNDC1, PTGES3L, VAT1, RND2, ENSG00000267340, SOST, DUSP3, MPP3, LSM12, HDAC5, AC003102.1, ENSG00000288877, ENSG00000267750, MEIOC, GJC1, EFTUD2, DNAAF19,
ENSG00000267334, PLCD3, ENSG00000267121, ARHGAP27, PLEKHM1, ENSG00000291175, LINC02210, LINC02210-CRHR1, CRHR1, ENSG00000264589, KANSL1-AS1, WNT3, WNT9B, GOSR2, ENSG00000261886, ENSG00000262633, RPRML, ENSG00000291209, CDC27, ITGB3, ENSG00000259753, AC068234.3, ENSG00000228782, ENSG00000291120, NPEPPS,
TBKBP1, OSBPL7, CBX1, HOXB-AS3, HOXB9, LINC03057, ENSG00000244649, HOXB13, ZNF652, ZNF652-AS1, NGFR, ENSG00000279036, DLX3, ITGA3, PICART1, ENSG00000250282, H1-9P, TMEM92, XYLT2, MRPL27, EME1, AC005920.1, AC005920.3, SPAG9, TOM1L1,
HLF, NOG, COIL, CUEDC1, RAD51C, TEX14, IGBP1C, HEATR6, ENSG00000267416, WFDC21P, METTL2A, TLK2, MRC2, LOC107985020, MARCHF10, MARCHF10-DT, TANC2, AC005972.3, CYB561, ACE, TACO1, LIMD2, PSMC5, FTSJ3, SMURF2,
ARHGAP27P1-BPTFP1-KPNA2P3, MIR6080, ENSG00000291117, LRRC37A3, GNA13, RGS9, CEP112, CACNG4, ENSG00000289877, PITPNC1, C17orf58, KPNA2, AC005332.4, ENSG00000290793, SLC16A6, ARSG, ABCA5, ENSG00000228639, LINC01152, LINC02003, GPRC5C, RAB37, HID1, SLC16A5, NUP85,
MRPS7, GGA3, SLC25A19, ITGB4, H3-3B, UNK, MIR4738, TRIM47, RNF157, LOC105371899, ENSG00000280122, SNHG20, SCARNA16, MIR6516, LOC400622, ENSG00000267506, ENSG00000267737, ENSG00000267432, CYTH1, C1QTNF1, RBFOX3, CBX2, AC100791.2, CCDC40, TBC1D16,
GAA, ENDOV, RNF213-AS1, NPTX1, ENSG00000289182, GCGR, PYCR1, RAC3, CCDC57, SLC16A3, SECTM1, QTGAL, METRNL, AC144831.1, THOC1, ENSG00000263884, CLUL1, AP000894.3, SMCHD1, MYL12B, MYL12-AS1, TGIF1, DLGAP1, ZBTB14, EPB41L3,
ARHGAP28, ENSG00000266441, RAB12, NDUFV2, ENSG00000265257, ENSG00000288939, PPP4R1, ENSG00000263627, MPPE1, AP001269.4, TUBB6, SPIRE1, PTPN2, ANKRD20A5P, CYP4F35P, ROCK1, GATA6, GATA6-AS1, CABLES1, TTC39C, TTC39C-AS1, IMPACT, KCTD1, AQP4, CDH2,
DSC3, ENSG00000265888, B4GALT6, AC017100.1, TRAPPC8, AC009831.1, RNF125, ENSG00000263917, GAREM1, LOC112268208, NOL4, AC104985.1, DTNA, ZNF396, MOCOS, COSMOC, MIR924HG, SETBP1, SETBP1-DT, ST8SIA5, ST8SIA5-DT, ENSG00000286583, ENSG00000266905, LIPG, SKA1,
MAPK4, ELAC1, ENSG00000267699, SMAD4, ENSG00000289868, C18orf54, STARD6, RAB27B, FECH, ATP8B1-AS1, ATP8B1, SEC11C, AC064801.1, BCL2, HMSD, CDH7, DSEL, DSEL-AS1, PTGR3, GALR1, ATP9B, CTDP1, CTDP1-DT, AC068473.5, PARD6G-AS1,
C2CD4C, TPGS1, PRTN3, ELANE, CFD, R3HDM4, KISS1R, ARID3A, RNU6-2, CNN2, ARHGAP45, CBARP, ENSG00000267778, ATP5F1D, MIDN, ENSG00000288704, ENSG00000248015, ADAMTSL5, MBD3, AC005256.1, REXO1, OAZ1, ENSG00000273734, PEAK3, AC005258.2,
DIRAS1, AC006538.4, TLE5, GNA11, NCLN, NFIC, SMIM24, TEKTIP1, ENSG00000267436, HMG20B, MRPL54, MATK, ZFR2, NMRK2, CREB3L3, EBI3, FSD1, MPND, AC007292.3, MIR7-3HG, FEM1A, AC005523.1, GTF2F1, ENSG00000214347, MIR6790,
TUBB4A, PEX11G, CAMSAP3, STXBP2, AC008763.1, TRAPPC5, LRRC8E, FBN3, CERS4, ZNF414, ENSG00000283108, ZNF266, ENSG00000287275, ZNF426, ZNF426-DT, ZNF561, ZNF561-AS1, ZNF562, LOC124900430, COL5A3, MIR4322, S1PR2, KEAP1, S1PR5, ATG4D,
SLC44A2, ILF3-DT, SMARCA4, DOCK6, PLPPR2, CNN1, ZNF491, AC008543.5, ZNF136, AC018761.4, FBXW9, RTBDN-AS1, RTBDN, DNASE2, AC020934.2, ENSG00000267519, PALM3, MISP3, MIR1199, ENSG00000266913, ADGRE5, PKN1, PTGER1, ADGRE2, SYDE1,
NOTCH3, BRD4, CYP4F22, OR1AB1P, TPM4, KLF2, USE1, NR2F6, TMEM221, UNC13A, B3GNT3, SLC5A5, ENSG00000279617, IFI30, PDE4C, PGPEP1, GDF15, CRLF1, TMEM59L, ENSG00000288837, LPAR2, ATP13A1, ZNF90, ENSG00000267383, ZNF826P,
ZNF431, ZNF257, LINC01233, ZNF492, LINC01224, RPSA2, ZNF726, VSTM2B, AC011474.2, PLEKHF1, C19orf12, ENSG00000289030, CCNE1, TSHZ3, ENSG00000290058, GPATCH1, AC008738.1, CHST8, GARRE1, UBA2, LOC124904695, ZNF302, SCGB2B2, ENSG00000279329, ZNF792,
GRAMD1A, ENSG00000269303, SCN1B, FXYD3, FXYD5, PMIS2, HAUS5, HAUS5-DT, RBM42, ENSG00000226510, KMT2B, U2AF1L4, ENSG00000188223, PSENEN, ENSG00000267120, HSPB6, NFKBID, ENSG00000280194, LINC00665, ZFP14, ZNF566, ZNF566-AS1, AC092295.1, ZNF260, ZNF585B,
ZNF383, ZNF527, ZNF570, ZNF569, ZNF540, ZNF571, ZNF607, ENSG00000267552, SIPA1L3, WDR87, PSMD8, MAP4K1, EIF3K, ACTN4, ECH1, RPS16, PSMC4, AKT2, BLVRB, SPTBN4, NUMBL, ENSG00000268975, CYP2T1P, CYP2S1, AXL,
TGFB1, EXOSC5, BCKDHA, B3GNT8, AC243960.3, ENSG00000289298, DMRTC2, LYPD4, ERFL, ETHE1, ZNF575, ZNF576, IRGQ, SRRM5, ZNF428, SMG9, ZNF283, ZNF226, AC138470.2, ZNF227, ZNF235, ZNF112, ZNF296, GEMIN7, PPP1R37,
KLC3, PPP1R13L, POLR1G, PPM1N, NOVA2, PPP5C, PTGIR, STRN4, FKRP, MIR3190, MIR3191, LOC124904731, SLC8A2, CARD8, CARD8-AS1, EMP3, SACK1E, FUT1, BCAT2, PPP1R15A, BAX, LIN7B, ALDH16A1, RRAS, SCAF1,
MYBPC2, LRRC4B, CTU1, SPACA6, ZNF480, AC010320.3, ZNF610, ZNF578, AC010332.3, LOC122539214, ZNF611, ZNF600, ZNF28, ZNF468, ZNF320, ZNF321P, ZNF677, ZNF845, ZNF525, ZNF765, ZNF761, TPM3P9, PRKCG, CACNG6, PRPF31,
TFPT, MBOAT7, TSEN34, LENG9, CDC42EP5, EPS8L1, PPP1R12C, DNAAF3-AS1, PPP6R1, COX6B2, SSC5D, SBK2, ZNF579, ZNF524, ZNF581, ZNF580, CCDC106, U2AF2, ZNF444, AC006116.9, ZNF542P, ZNF583, ZNF667-AS1, ZNF667, ZNF551,
ENSG00000269026, ZNF587, ZNF417, ENSG00000269476, ZNF256, LOC124904784, ZNF544, ENSG00000283515, ERVK3-1, A1BG-AS1, RNF225, FAM110C, ENSG00000223751, LINC01115, AC010729.2, GRHL1, LOC105373422, ROCK2, LPIN1, KCNS3, WDR35, WDR35-DT, PUM2, HS1BP3, GDF7,
KLHL29, FKBP1B, ADCY3, SLC35F6, DPYSL5, CAD, SLC30A3, GTF3C2, GTF3C2-AS2, FNDC4, PPP1CB, LOC100505774, TRMT61B, LBH, GALNT14, DPY30, ENSG00000288937, FEZ2, EIF2AK2, QPCT, ENSG00000285925, CDC42EP3, RMDN2, CYP1B1, CYP1B1-AS1,
ATL2, GALM, SOS1, MAP4K3, MAP4K3-DT, EML4, COX7A2L, AC010883.3, THADA, PPM1B, ENSG00000273106, ENSG00000285542, PREPL, CAMKMT, LINC01833, ENSG00000274547, PRKCE, EPCAM, ENSG00000234690, KCNK12, STON1-GTF2A1L, STON1, CIMIP6, SPTBN1, RPS27A,
CLHC1, MTIF2, PRORSD1P, PNPT1, FANCL, AC007250.1, REL, REL-DT, AHSA2P, TMEM17, OTX1, VPS54, ENSG00000226756, SERTAD2, ENSG00000288986, LOC105369167, ENSG00000226819, PNO1, DNAAF10, CNRIP1, ANXA4, SNRNP27, PCBP1, PCBP1-AS1, C2orf42,
PCYOX1, TIMCC, AC022201.2, ADD2, ENSG00000289615, RAB11FIP5, AC010913.1, FBXO41, TET3, DCTN1, LBX2-AS1, AC005041.3, LOC102724497, EVA1A, ENSG00000186854, AC022210.2, TCF7L1, RETSAT, ELMOD3, SH2D6, AC062037.3, CD8A, THNSL2, LOC107985911, MRPS5,
KCNIP3, ENSG00000291176, ADRA2B, AC021188.1, CNNM4, INPP4A, MGAT4A, AC079447.1, C2orf15, TBC1D8, TBC1D8-AS1, RNF149, MIR5696, MAP4K4, SLC67A2, TMEM182, ROSSALIND, UXS1, ST6GAL2, CCDC138, NPHP1, ACOXL, MERTK, AC093675.1, TTL,
SLC20A1, ENSG00000237753, ENSG00000234997, ZNG1B, MIR1302-3, ENSG00000287165, WASH2P, RABL2A, RPL23AP7, ACTR3-AS1, STEAP3, TMEM37, TFCP2L1, CLASP1, NIFK-AS1, AC023347.1, ENSG00000290113, AC012508.1, AC012508.2, LOC105373604, BIN1, MAP3K2, MAP3K2-DT, AC068282.2, LIMS2,
AMMECR1L, HS6ST1, RAB6C, RAB6C-AS1, CCDC74B, SMPD4, MZT2B, ARHGEF4, ARHGEF4-AS1, FAM168B, RAB6D, AC073869.5, SMPD4BP, MZT2A, CCDC74A, LINC03124, ENSG00000230992, GPR39, TMEM163, RAB3GAP1, CXCR4, ACVR2A, LYPD6B, LYPD6, MMADHC,
MMADHC-DT, RND3, CACNB4, AC079790.1, FMNL2, GALNT13, NR4A2, WDSUB1, CD302, AC009961.4, TANK, ENSG00000224467, LINC01806, PSMD14, PSMD14-DT, IFIH1, GRB14, SCN9A, LRP2, SSB, SP5, LINC01124, ERICH2, ENSG00000234350, GAD1,
AC007405.2, TLK1, CYBRD1, DYNC1I2, SLC25A12, DLX2, DLX2-DT, CDCA7, LINC01305, WIPF1, ATP5MC3, HOXD13, HOXD1, HAGLR, MIR7704, NFE2L2, AC079305.1, PDE11A, OSBPL6, CHROMR, FKBP7, PLEKHA3, MIR1258, ZNF385B, UBE2E3,
ENSG00000236153, CERKL, NEUROD1, NUP35, ITGAV, ZSWIM2, OSGEPL1, OSGEPL1-AS1, AKAP19, INPP1, MFSD6, NEMP2, NEMP2-DT, NAB1, AC006460.2, MYO1B, MYO1B-AS1, TMEFF2, CCDC150, ENSG00000282836, GTF3C3, PGAP1, ANKRD44, ENSG00000225979, MARS2,
PLCL1, SATB2, SATB2-AS1, TYW5, MAIP1, SPATS2L, KCTD18, NIF3L1, PPIL3, CFLAR, TMEM237, AC007279.2, SUMO1, BMPR2, RAPH1, ENSG00000227946, ZDBF2, PIKFYVE, ACADL, IKZF2, AC079610.1, FN1, ENSG00000230695, MARCHF4, RPL37A,
RPL37A-DT, IGFBP2, TNS1, WNT10A, STK16, GLB1L, PTPRN, ENSG00000232789, SLC4A3, EPHA4, AC079834.2, PAX3, FARSB, IRS1, AC010735.2, RHBDD1, ENSG00000290086, COL4A4, COL4A3, DNER, ITM2C, ENSG00000235013, AC009407.1, ARMC9, LINC00471,
MIR1244-1, DIS3L2, EFHD1, LRRFIP1, ESPNL, IFT54, AC016999.1, LOC124908011, MIR149, GPC1-AS1, GPR35, KIF1A, SNED1, AC093585.1, ENSG00000289555, D2HGDH, AC114730.1, ENSG00000233806, LINC03100, ENSG00000291147, SOX12, NRSN2, FAM110A, RAD21L1, SDCBP2,
SDCBP2-AS1, SIRPA, AL117335.1, ZNF343, NOP56, MIR1292, PCED1A, VPS16, PTPRA, MRPS26, ITPA, ENSG00000289494, SLC4A11, AL109976.1, ATRN, ENSG00000274949, AP5S1, RNF24, SMOX, ADRA1D, PRNP, RASSF2, SLC23A2, CHGB, TMX4,
ENSG00000229766, PLCB4, ANKEF1, AL354824.1, SNAP25, SNAP25-AS1, MKKS, AL050403.2, BTBD3, ESF1, NDUFAF5, SNRPB2, AL034428.1, RBBP9, SEC23B, RIN2, AL121761.1, ENSG00000280229, INSM1, XRN2, AL117332.1, NKX2-2, ENSG00000289431, FOXA2, THBD,
NAPB, CST3, SYNDIG1, ACSS1, PYGB, NINL, ENSG00000226465, ENSG00000227195, MIR663A, FRG1BP, XKR7, POFUT1, PLAGL2, NOL4L, NOL4L-AS1, COMMD7, ENSG00000285382, MAPRE1, ACTL10, NECAB3, AL121906.1, ZNF341, LOC124904890, CHMP4B, ZNF341-AS1,
EIF2S2, AHCY, DYNLRB1, MYH7B, GSS, TRPC4AP, EDEM2, EPB41L1, DLGAP4, MTCL2, SAMHD1, SRC, AL109614.1, VSTM2L, SNHG17, ARHGAP40, SLC32A1, PPP1R16B, ZHX3, SRSF6, ENSG00000288000, TOX2, DBNDD2, WFDC2, UBE2C,
CD40, ZNF334, SLC2A10, SULF2, DDX27, KCNB1, PTGIS, B4GALT5, ENSG00000231265, LINC01273, CEBPB, LINC01271, BCAS4, ADNP, ADNP-AS1, KCNG1, TSHZ2, CYP24A1, BMP7, LOC112268270, GNAS, PHACTR3, CDH4, TAF4, SS18L1,
RBBP8NL, LOC105372710, RPL7P3, ENSG00000273812, ENSG00000289634, AL357033.3, BHLHE23, MIR124-3, EEF1A2, LOC105372725, PTK6, STMN3, RTEL1-TNFRSF6B, RTEL1, TNFRSF6B, SAMD10, SOX18, TCEA2, OPRL1, RGS19, LKAAEAR1, MYT1, LOC102724023, LOC102724159, LOC105377134,
USP25, CXADR, C21orf91, JAM2, APP, HUNK, CFAP298, CFAP298-TCP10L, PAXBP1, EPCIP-AS1, IFNAR2, IFNAR2-IL10RB, ENSG00000223799, IL10RB, IFNAR1, ENSG00000289238, DNAJC28, DONSON, AP000697.1, HLCS-AS1, TTC3, PIGP, KCNJ6, ETS2, SH3BGR,
BACE2, MIR3197, MX1, ENSG00000184012, ZBTB21, ABCG1, SLC37A1, PDXK, AATBC, PFKL, PTTG1IP, ENSG00000289009, SLX9, LINC01547, SLC19A1, AP001469.3, ENSG00000289511, IL17RA, TMEM121B, LINC01664, ADA2, BID, MICAL3, PEX26, AC016027.1,
ENSG00000288683, TMEM191B, DGCR5, GSC2, ENSG00000260924, ENSG00000289481, TBX1, TXNRD2, RTN4R, PRODHLP, MED15, TMEM191A, TMEM191C, PPIL2, ZDHHC8BP, ENSG00000234928, ENSG00000224277, GUSBP11, ENSG00000290440, CHCHD10, SMARCB1, MIF, CABIN1, SUSD2, SGSM1,
KIAA1671, GRK3, GRK3-AS1, TTC28, XBP1, Z93930.2, ZNRF3-AS1, EMID1, RHBDD3, EWSR1, RASL10A, LOC102723305, NEFH, MTMR3, LIF-AS1, LIF, LIF-AS2, ENSG00000279699, RNF215, SEC14L2, PES1, TCN2, PLA2G3, PATZ1, ENSG00000213888,
YWHAH, AL008719.1, RFPL2, SLC5A4-AS1, RTCB, FBXO7, HMGXB4, RASD2, Z95114.4, AL022313.2, TXN2, MPST, TST, C1QTNF6, RAC2, MFNG, CARD10, MICALL1, SLC16A8, BAIAP2L2, ENSG00000291015, CBY1, FAM227A, JOSD1, CBX6,
APOBEC3B, APOBEC3C, ENSG00000284554, APOBEC3D, APOBEC3F, CBX7, AL031590.1, RANGAP1, PHF5A, SHISA8, NDUFA6, NDUFA6-DT, AL021878.2, TCF20, ENSG00000182057, LOC101927344, RRP7A, RRP7BP, CYB5R3, A4GALT, BIK, MCAT, SCUBE1-AS1, PNPLA3, PRR5,
PRR5-ARHGAP8, ARHGAP8, PHF21B, NUP50, NUP50-DT, FBLN1, WNT7B, LOC124905134, GTSE1, GTSE1-DT, ENSG00000288754, CERK, LOC124905143, ZBED4, PPP6R2, MAPK8IP2, ENSG00000251322, ENSG00000224318, LRRN1, ITPR1, ITPR1-DT, BHLHE40, LMCD1, ENSG00000227110, TTLL3,
AC022007.1, BRK1, SLC6A1, HRH1, VGLL4, SYN2, TSEN2, RAF1, ENSG00000290072, CAND2, RPL32, SLC6A6, SH3BP5, SATB1, KAT2B, UBE2E2, UBE2E2-DT, UBE2E1, NR1D2, THRB, ENSG00000228791, ENSG00000265028, ENSG00000272554, RARB, NGLY1,
RBMS3, TGFBR2, OSBPL10, ZNF860, GPD1L, CMTM6, DYNC1LI1, GLB1, TMPPE, SUSD5, CLASP2, STAC, GORASP1, TTC21A, CSRNP1, AC092053.2, LOC105377035, ZNF620, ZBTB47, ENSG00000230084, HIGD1A, ENSG00000280571, GASK1A, ABHD5, ENSG00000271192,
AC006058.3, TCAIM, AC104187.1, ZNF445, KIAA1143, KIF15, TMEM42, MIR564, LIMD1, FYCO1, ENSG00000288717, LRRC2, ALS2CL, TMIE, PTH1R, MYL3, NBEAL2, SETD2, ENSG00000227398, KIF9, KLHL18, NME6, ENSG00000289043, PLXNB1, ENSG00000228350,
NCKIPSD, PRKAR2A, PRKAR2A-AS1, LAMB2, RHOA, TCTA, ENSG00000290318, INKA1, CAMKV, MST1R, AC105935.1, SLC38A3, LINC03143, SEMA3B, ENSG00000232352, TMEM115, LOC101928965, CACNA2D2, TEX264, LOC124906237, GRM2, PCBP4, ABHD14B, ABHD14A-ACY1, ABHD14A,
ENSG00000272762, ACY1, ENSG00000285685, ALAS1, PPM1M, SEMA3G, NISCH, GNL3, GLT8D1, SPCS1, PRKCD, AC097015.1, TKT, CHDH, IL17RB, CACNA2D3, SPATA12, AC097358.2, IL17RD, SLMAP, ABHD6, KCTD6, AC116036.2, CFAP20DC, ENSG00000243295,
CEP15, PTPRG-AS1, THOC7, ATXN7, SCAANT1, PRICKLE2, PRICKLE2-DT, ADAMTS9, MAGI1, SUCLG2, SUCLG2-DT, EOGT, ENSG00000244513, MITF, FOXP1, LOC105377155, ENSG00000270562, LOC124909396, FAM86DP, LINC02018, ENSG00000241622, ZNF717, ROBO2, ROBO1, VGLL3,
LOC128031834, LOC124909397, CRYBG3, ENSG00000282527, ST3GAL6, ENSG00000239445, COL8A1, TBC1D23, AC129803.1, NIT2, SENP7, CD47, PLCXD2, PHLDB2, AC117509.1, SLC35A5, ATG3, GTPBP8, AC074044.1, GRAMD1C, ZDHHC23, AC128687.2, AC092468.1, B4GALT4, ARHGAP31,
ARHGAP31-AS1, LRRC58, BTNL12P, FSTL1, ILDR1, FAM162A, MIX23, KPNA1, LOC107984000, PARP9, DTX3L, SLC49A4, SEMA5B, ADCY5, HACD2, ENSG00000239523, KALRN, UMPS, ENSG00000288713, ITGB5, FAM86JP, LINC02614, AC092903.2, ALDH1L1, ALDH1L1-AS2,
ZXDC, CHST13, TXNRD3, CHCHD6, ABTB1, MGLL, EEFSEC, GATA2, ACAD9, ACAD9-DT, EFCC1, RAB43, ENSG00000206417, RPL32P3, PLXND1, TMCC1, TMCC1-DT, ENSG00000249846, FAM86HP, ASTE1, NEK11, RAB6B, SLCO2A1, AMOTL2, SLC35G2,
DZIP1L, DBR1, PIK3CB, MRPS22, RBP1, NMNAT3, SPSB4, ZBTB38, RASA2, ATP1B3, PCOLCE2, PAQR9, PAQR9-AS1, PLOD2, PLSCR4, HPS3, WWTR1, WWTR1-AS1, COMMD2, SIAH2, ENSG00000289005, MED12L, IGSF10, MBNL1, MBNL1-AS1,
RAP2B, ARHGEF26, ARHGEF26-AS1, MME, MISO1, ENSG00000240875, LEKR1, LINC00881, ENSG00000289409, CCNL1, RNA5SP146, SHOX2, SCHIP1, C3orf80, IL12A-AS1, ENSG00000260572, SPTSSB, ZBBX, ENSG00000206120, MECOM, TERC, Telomerase-vert, LRRC34, LRRIQ4, GPR160,
SKIL, TNIK, ENSG00000279673, PLD1, ZMAT3, ZNF639, USP13, TTC14, TTC14-DT, CCDC39-AS1, CCDC39, DCUN1D1, MCCC1, LAMP3, B3GNT5, KLHL24, YEATS2, PARL, RPSAP31, ENSG00000283765, ABCC5, AC131235.3, DVL3, VWA5B2, CAMK2N2,
SENP2, IGF2BP2, DGKG, EIF4A2, AC112907.3, MCF2L2P1, LINC02043, ST6GAL1, LPP, LPP-AS2, TPRG1, ENSG00000234076, P3H2, P3H2-AS1, GMNC, CCDC50, FGF12, FGF12-AS2, LINC02026, HES1, ENSG00000214145, ENSG00000231770, TMEM44, ENSG00000229334, LOC124909475,
SDHAP2, AC233280.1, ENSG00000224614, ENSG00000289747, SDHAP1, UBXN7, ENSG00000232065, NCBP2, NCBP2AS2, MELTF-AS1, BDH1, SDHAP4, FYTTD1, ZNF718, TMEM271, NEUID, DGKQ, IDUA, NSD2, NELFA, NICOL1, ZFYVE28, CFAP99, TNIP2, SH3BP2,
NOP14, GRK4, NSG1, STK32B, CRMP1, ENSG00000289414, JAKMIP1, C4orf50, PPP2R2C, GPR78, ENSG00000258507, FAM86KP, LOC105369250, FAM86MP, AC105916.1, ENSG00000246095, BOD1L1, MIR5091, CPEB2, CPEB2-DT, QDPR, LCORL, CCDC149, STIM2, STIM2-AS1,
PCDH7, LINC02506, ARAP2, ARAP2-AS1, AL136537.1, FAM114A1, MIR574, UBE2K, RBM47, LIMCH1, KCTD8, ATP10D, ENSG00000286294, CORIN, OCIAD2, ERVMER34-1, SCFD2, FIP1L1, ENSG00000282278, KIT, CLOCK, CEP135, SPINK2, REST, POLR2B,
NOA1, YTHDC1, RUFY3, SLC4A4, ADAMTS3, CXCL1, ENSG00000250339, AREG, NAAA, SDAD1, SOWAHB, SEPTIN11, ENSG00000289586, ENSG00000289379, MRPL1, FRAS1, ANTXR2, PRDM8, PRDM8-AS1, FGF5, ENOPH1, SCD5, PLAC8, COQ2, HPSE,
HELQ, MRPS18C, GPAT3, WDFY3, WDFY3-AS2, PKD2, AC131944.1, ENSG00000289034, TIGD2, CCSER1, BMPR1B, ENSG00000249599, RAP1GDS1, ENSG00000214559, ENSG00000289532, TSPAN5, ENSG00000260641, EIF4E, AC019131.1, METAP1, DNAJB14, DDIT4L, DDIT4L-AS1, SLC39A8, NFKB1,
AF213884.3, CXXC4, PPA2, NPNT, TBCK, AIMP1, SGMS2, LEF1, LEF1-AS1, RPL34, RPL34-DT, COL25A1, COL25A1-DT, SEC24B, SEC24B-AS1, CASP6, PLA2G12A, TIFA, ALPK1, NEUROG2, NEUROG2-AS1, ANK2, PDE5A, MAD2L1, ENSG00000250938,
PRDM5, QRFPR, TRPC3, TRPC3-AS1, FGF2, SPRY1, ANKRD50, AC097462.3, ELF2, ENSG00000145391, CLGN, TBC1D9, ENSG00000273472, OTUD4, SLC10A7, ENSG00000288998, POU4F2, TTC29, ARHGAP10, DCLK2, LRBA, SH3D19, FHIP1A, FHIP1A-DT, ENSG00000287642,
TMEM131L, DCHS2, LRAT, TMEM144, TMA16, FAM218A, PALLD, SH3RF1, NEK1, AADAT, GALNT7, GALNT7-DT, WDR17, SPATA4, NEIL3, AGA, AC108169.1, ENSG00000177822, AC108142.1, WWC2, WWC2-AS2, STOX2, CENPU, ACSL1, AC093824.2,
CFAP97, CCDC110, ENSG00000249679, PDLIM3, FAM149A, CYP4V2, FLJ38576, FRG1, FRG1-DT, PLEKHG4B, SDHA, CCDC127, ENSG00000260774, ENSG00000286001, CEP72, ENSG00000249650, TPPP, ENSG00000289088, BRD9, TRIP13, AC116351.2, SLC12A7, ENSG00000279908, IRX4, ENSG00000249116,
CFAP90, LOC100419318, CMBL, ENSG00000250106, DNAH5, TRIO, OTULIN, OTULIN-DT, FBXL7, BASP1, BASP1-AS1, ZFR, RAI14, UGT3A2, NIPBL-DT, OSMR, ENSG00000249740, OXCT1, ENSG00000248668, FBXO4, ENSG00000251131, NIM1K, EMB, ISL1, ISL1-DT,
PELO, ITGA1, FST, GPX8, CDC20B, MIR449C, MCIDAS, CCNO, CCNO-DT, MAP3K1, AC008937.1, MIER3, RAB3C, PDE4D, PDE4D-AS1, SHISAL2B, NLN, SGTB, SREK1, AC025442.1, ENSG00000229666, KGD4, CDK7, CCDC125, AK6,
RAD17, TAF9, MARVELD2, OCLN, MCCC2, MAP1B, ENSG00000285804, TNPO1, ENSG00000249085, LOC340090, FOXD1, BTF3, ENSG00000272525, ARHGEF28, HEXB, ENC1, ANKRD31, SV2C, ENSG00000248127, WDR41, TBCA, LHFPL2, ARSB, TENT2, ZFYVE16,
ENSG00000289317, FAM151B, FAM151B-DT, ANKRD34B, CKMT2, ZCCHC9, CKMT2-AS1, ATG10, RPS23, COX7C, RASA1, MEF2C, MEF2C-AS1, AC123595.1, AC123595.2, NR2F1, SLF1, KIAA0825, AC025766.1, MCTP1, ARSK, SKIC3, RHOBTB3, RIOK2, AC008883.3,
SLCO4C1, PAM, NUDT12, FBXL17, ENSG00000286503, SLC25A46, TSLP, CAMK4, NREP, EPB41L4A, EPB41L4A-DT, REEP5, YTHDC2, KCNN2, PGGT1B, AC008494.3, ATG12, AP3S1, TNFAIP8, LOX, SNCAIP, ENSG00000272139, SNX24, PPIC, ENSG00000249996,
PRDM6, PRDM6-AS1, C5orf63, ENSG00000279446, PRRC1, SLC12A2, SLC12A2-DT, FBN2, SLC27A6, ENSG00000251680, CDC42SE2, ACSL6, ENSG00000231585, ENSG00000281938, P4HA2, SLC22A5, MIR3936HG, RAD50, SOWAHA, SHROOM1, GDF9, UQCRQ, ENSG00000279691, TCF7, JADE2,
SAR1B, SEC24A, TXNDC15, PCBD2, ENSG00000279799, PITX1, AC008406.3, NEUROG1, SMAD5, PAIP2, PSD2, NRG2, LOC124900193, HBEGF, ANKHD1-DT, VTRNA1-1, ENSG00000292256, PCDHAC1, PCDHAC2, AC010223.1, ARAP3, PCDH1, GNPDA1, NR3C1, LARS1,
PPP2R2B, STK32A, ENSG00000250343, DPYSL3, JAKMIP2, ABLIM3, AFAP1L1, ARSI, DCTN4, SMIM3, CYFIP2, ENSG00000253653, NIPAL4, ENSG00000285868, ADAM19, CLINT1, EBF1, LINC02202, RNF145, AC134043.2, IL12B, ENSG00000249738, ADRA1B, CCNJL, ZBED8,
ENSG00000253978, WWC1, FBLL1, FGF18, UBTD2, NEURL1B, LOC105377730, ENSG00000289170, STC2, BOD1, HRH2, AC139493.2, ARL10, GPRIN1, TSPAN17, NSD1, DBN1, TMED9, N4BP3, RMND5B, COL23A1, CLK4, ZNF354A, ZNF354B, RNF130,
RASGEF1C, LINC01962, ENSG00000250222, AC008443.9, MIR4638, TRIM52, ENSG00000248275, DUSP22, ENSG00000287265, IRF4, EXOC2, ENSG00000271727, FOXQ1, SERPINB1, SERPINB6, NQO2, TUBB2A, TUBB2B, SLC22A23, ENSG00000270504, PXDC1, ECI2, ECI2-DT, AL136309.4, CDYL,
CDYL-AS1, PPP1R3G, AL031123.2, RREB1, ENSG00000219993, DSP-AS1, TXNDC5, TFAP2A, GCNT2, NEDD9, PHACTR1, ENSG00000145979, ENSG00000289257, GFOD1, RANBP9, CD83, ENSG00000285639, AL353152.2, JARID2-AS1, GMPR, CAP2, KIF13A, DEK, LNC-LBCS, MBOAT1,
ENSG00000227803, DCDC2, MRS2, TRIM38, LINC02980, H4C3, H1-4, ENSG00000291338, H4C5, BTN2A3P, HCG11, HMGN4, LINC00240, ENSG00000287966, ENSG00000290009, H4C11, H2AC16, AL358933.1, ZSCAN16-AS1, ZKSCAN8, ZSCAN31, ENSG00000289467, ENSG00000290051, SCAND3, ENSG00000287279
